microRNA set: positive regulation of epithelial cell proliferation (GO:0050679)
Species: Rattus norvegicus
Database: miEAA, GO Annotations indirect mature

microRNAs (17):
- rno-miR-34a-3p
- rno-miR-206-3p
- rno-miR-203a-3p
- rno-miR-338-3p
- rno-miR-29a-3p
- rno-miR-320-3p
- rno-miR-18a-5p
- rno-miR-98-5p
- rno-miR-34a-5p
- rno-miR-101a-3p
- rno-let-7a-5p
- rno-miR-503-5p
- rno-miR-150-5p
- rno-miR-128-3p
- rno-miR-29b-3p
- rno-miR-1-3p
- rno-miR-16-5p
